hereditary spastic paraplegia 55
Homo sapiens, GenCC gene-disease validity submissions

Identifier: MONDO:0014020

Genes (1):
- MTRFR (mitochondrial translation release factor in rescue): supportive (autosomal recessive, Orphanet) PMID:23188110
